Organism: Homo sapiens
Source: Harmonizome dataset GeneRIF Biological Term Annotations
Set type: biological term
Association: gene-biological term associations from literature-supported statements describing functions of genes
Measurement: association by literature curation

Genes (110):
- CXCL8 (C-X-C motif chemokine ligand 8)
- FCGR2A (Fc gamma receptor IIa)
- MICA (MHC class I polypeptide-related sequence A)
- NOTCH2 (notch receptor 2)
- IL1B (interleukin 1 beta)
- ADAMTS13 (ADAM metallopeptidase with thrombospondin type 1 motif 13)
- GATA3 (GATA binding protein 3)
- CXCL11 (C-X-C motif chemokine ligand 11)
- MET (MET proto-oncogene, receptor tyrosine kinase)
- THPO (thrombopoietin)
- TGFB1 (transforming growth factor beta 1)
- CD80 (CD80 molecule)
- PON1 (paraoxonase 1)
- FAS (Fas cell surface death receptor)
- MBD4 (methyl-CpG binding domain 4, DNA glycosylase)
- FOXP3 (forkhead box P3)
- CD86 (CD86 molecule)
- FGF2 (fibroblast growth factor 2)
- CTLA4 (cytotoxic T-lymphocyte associated protein 4)
- C4B (complement C4B (Chido/Rodgers blood group))
- IL18 (interleukin 18)
- EDN1 (endothelin 1)
- TNFSF13B (TNF superfamily member 13b)
- SERPINE1 (serpin family E member 1)
- ADM (adrenomedullin)
- ILK (integrin linked kinase)
- PRF1 (perforin 1)
- TLR4 (toll like receptor 4)
- NOS3 (nitric oxide synthase 3)
- NOTCH1 (notch receptor 1)
- CP (ceruloplasmin)
- MIF (macrophage migration inhibitory factor)
- TBX21 (T-box transcription factor 21)
- IL4 (interleukin 4)
- SAA1 (serum amyloid A1)
- IL18BP (interleukin 18 binding protein)
- TNFSF4 (TNF superfamily member 4)
- SELP (selectin P)
- ITGB2 (integrin subunit beta 2)
- CDH5 (cadherin 5)
- MMP9 (matrix metallopeptidase 9)
- IL17A (interleukin 17A)
- LTA (lymphotoxin alpha)
- CX3CL1 (C-X3-C motif chemokine ligand 1)
- TLR2 (toll like receptor 2)
- HGF (hepatocyte growth factor)
- S100A8 (S100 calcium binding protein A8)
- PTPN22 (protein tyrosine phosphatase non-receptor type 22)
- IL33 (interleukin 33)
- PROC (protein C, inactivator of coagulation factors Va and VIIIa)
- C1GALT1 (core 1 synthase, glycoprotein-N-acetylgalactosamine 3-beta-galactosyltransferase 1)
- MS4A1 (membrane spanning 4-domains A1)
- HLA-DRB1 (major histocompatibility complex, class II, DR beta 1)
- DLL1 (delta like canonical Notch ligand 1)
- IL10 (interleukin 10)
- HLA-A (major histocompatibility complex, class I, A)
- TNF (tumor necrosis factor)
- TNFSF13 (TNF superfamily member 13)
- ASIC2 (acid sensing ion channel subunit 2)
- SERPINA1 (serpin family A member 1)
- DNMT3AP1 (DNA methyltransferase 3A pseudogene 1)
- FASLG (Fas ligand)
- ASIC1 (acid sensing ion channel subunit 1)
- ASIC3 (acid sensing ion channel subunit 3)
- HES1 (hes family bHLH transcription factor 1)
- CXCR3 (C-X-C motif chemokine receptor 3)
- HAVCR1 (hepatitis A virus cellular receptor 1)
- TLR9 (toll like receptor 9)
- IGF1 (insulin like growth factor 1)
- FCGR3A (Fc gamma receptor IIIa)
- NOTCH3 (notch receptor 3)
- JAG1 (jagged canonical Notch ligand 1)
- TGFBR1 (transforming growth factor beta receptor 1)
- AGT (angiotensinogen)
- FCGR2B (Fc gamma receptor IIb)
- SCGB1A1 (secretoglobin family 1A member 1)
- IL1RN (interleukin 1 receptor antagonist)
- VEGFA (vascular endothelial growth factor A)
- CXCL16 (C-X-C motif chemokine ligand 16)
- ACE (angiotensin I converting enzyme)
- IFNG (interferon gamma)
- MTHFR (methylenetetrahydrofolate reductase)
- TNFRSF4 (TNF receptor superfamily member 4)
- HLA-B (major histocompatibility complex, class I, B)
- TFRC (transferrin receptor)
- DNMT3B (DNA methyltransferase 3 beta)
- CNR2 (cannabinoid receptor 2)
- IL6ST (interleukin 6 cytokine family signal transducer)
- IL6R (interleukin 6 receptor)
- ITGB3 (integrin subunit beta 3)
- LEP (leptin)
- ITGA2B (integrin subunit alpha 2b)
- CAT (catalase)
- S100A9 (S100 calcium binding protein A9)
- CD40LG (CD40 ligand)
- AHCY (adenosylhomocysteinase)
- NPHS2 (NPHS2 stomatin family member, podocin)
- VWF (von Willebrand factor)
- HMOX1 (heme oxygenase 1)
- CXCR4 (C-X-C motif chemokine receptor 4)
- TGFBR2 (transforming growth factor beta receptor 2)
- IL6 (interleukin 6)
- CCL5 (C-C motif chemokine ligand 5)
- MEFV (MEFV innate immunity regulator, pyrin)
- FCGR2C (Fc gamma receptor IIc (gene/pseudogene))
- DNMT3A (DNA methyltransferase 3 alpha)
- SERPINF2 (serpin family F member 2)
- CD72 (CD72 molecule)
- CASP3 (caspase 3)
- MBL1P (mannose binding lectin 1, pseudogene)

Gene set: purpura
